NEUROG2 (neurogenin 2) (part 3 of 4)
Homo sapiens, GTRD 20.06

Method: at least one ChIP-seq meta-cluster of the factor in the promoter, -1000 to +100 bp from the transcription start site

Bound genes, continued:
GPR37L1, GPR39, GPR68, GPRACR, GPRC5B, GPRIN3, GPSM1, GPSM2, GPT2, GPX1, GPX4, GRAMD1A, GRAMD1B, GRAMD1C, GRAMD4, GREB1L, GREM2, GREP1, GRHL3, GRIA2, GRIK4, GRIK5, GRIN1, GRIN2B, GRINA,
GRIP1, GRK2, GRK4, GRK5, GRK6, GRM2, GRM4, GRN, GRSF1, GSAP, GSDMC, GSE1, GSE1-AS1, GSG1L, GSN, GSPT1, GSR, GSTA4, GSTCD, GSTM4, GSTO2, GSTP1, GSTT4, GSTZ1, GSX1,
GTF2A1, GTF2A1-AS1, GTF2E1, GTF2E2, GTF2H2C, GTF2H4, GTF2H5, GTF2IP4, GTF3C1, GTF3C3, GTF3C4, GTF3C5, GTPBP1, GUCA1A, GUF1, GUK1, GULP1, GUSBP11, GXYLT2, GYG1, GYPC, GYS1, GZF1, H1-0, H1-1,
H1-4, H2AC6, H2AX, H2BC26, H2BC3, H2BC5, H2BC9, H3-3B, H3C1, H3C11, H3C12, H3C6, H3C7, H3C9P, H3P34, H4C4, H4C5, H4C8, H6PD, HACD3, HACE1, HACL1, HACL2, HADH, HAGH,
HAGHL, HAMP, HAP1, HARS1, HARS2, HAS1, HAS2, HAS2-AS1, HAUS2, HBB, HCFC2, HCFC2P1, HCG20, HDAC1, HDAC10, HDAC11, HDAC4, HDAC5, HDAC6, HDAC7, HDAC9, HDDC3, HDGF, HDIP1, HDLBP,
HEATR3, HEATR4, HEATR6, HECTD3, HECW2, HEG1, HEMK1, HEPACAM2, HERC2, HERC5, HERC6, HERPUD1, HERPUD2, HERPUD2-AS1, HES2, HES6, HEXIM1, HEXIM2, HEY1, HEYL, HGD, HGF, HGS, HHAT, HHATL,
HHEX, HIC1, HID1, HIF1A, HIF1A-AS3, HIF1AN, HIF3A, HIGD1AP13, HIGD1AP6, HIGD1B, HINT2, HIP1, HIP1R, HIPK2, HIPK3, HIRA, HIST1H3B, HJURP, HJV, HLA-DMA, HLA-DMB, HLCS, HLCS-AS1, HLF, HLTF,
HM13-AS1, HMBOX1, HMBS, HMCES, HMCN1, HMG20A, HMGA1, HMGB1, HMGB1P7, HMGB3P22, HMGCL, HMGCR, HMGN2, HMGN3, HMGN4, HMGN5, HMGXB3, HMMR, HMOX1, HMSD, HNRNPA0, HNRNPC, HNRNPD, HNRNPH1, HNRNPH3,
HNRNPKP3, HNRNPLL, HNRNPM, HNRNPU, HNRNPUL1, HOATZ, HOGA1, HOMER1, HOMER2, HOMER3, HOMEZ, HOOK2, HOOK3, HOTAIRM1, HOXA1, HOXA11, HOXA11-AS, HOXA2, HOXA3, HOXA6, HOXA7, HOXB-AS1, HOXB-AS3, HOXB2, HOXB3,
HOXB4, HOXB5, HP1BP3, HPCAL1, HPCAL4, HPGD, HPN, HPS4, HPSE, HR, HRC, HRCT1, HRH1, HRH3, HRK, HS3ST3A1, HS3ST3B1, HSD11B1-AS1, HSD11B2, HSD17B1-AS1, HSD17B11, HSD17B12, HSD17B4, HSD17B8, HSD52,
HSF2BP, HSP90AA1, HSP90AB1, HSPA12A, HSPA14, HSPA4L, HSPA6, HSPA8, HSPB1, HSPB3, HSPB6, HSPB8, HSPD1, HSPD1P8, HSPE1, HSPE1-MOB4, HSPH1, HTR3D, HTR5A, HTRA1, HTT, HUNK, HUS1, HYAL3, HYLS1,
HYMAI, HYPK, IBTK, ICA1, ICA1L, ICE2, ICMT, ICMT-DT, ID1, ID2, ID2-AS1, IDE, IDH1, IDH1-AS1, IDH2, IDI2-AS1, IDNK, IDO2, IDS, IDUA, IER2, IER3, IFFO1, IFFO2, IFI16,
IFI27L1, IFI35, IFI6, IFIT2, IFITM5, IFNAR2, IFNAR2-IL10RB, IFNGR2, IFT122, IFT140, IFT20, IFT25, IFT38, IFT46, IFT54, IFT56, IFT57, IFT70B, IGF1, IGF1R, IGF2BP2, IGF2BP3, IGF2R, IGFBP3, IGFBP6,
IGFBP7-AS1, IGFLR1, IGHMBP2, IGHV1-46, IGHV3-22, IGHVII-62-1, IGLV1-36, IGLV1-47, IGLV1-51, IGLV11-55, IGLV3-9, IGLV4-69, IGLV7-46, IGLVVII-41-1, IGSF10, IGSF11, IGSF23, IKBKB-DT, IKBKE, IKZF2, IKZF3, IKZF4, IKZF5, IL11RA, IL12A-AS1,
IL12RB2, IL13, IL13RA1, IL17B, IL17D, IL17RC, IL17REL, IL1R1, IL1R1-AS1, IL1RAP, IL21R, IL21R-AS1, IL2RB, IL31RA, IL32, IL33, IL34, IL4R, IL5, IL5RA, IL6R, IL9RP6, ILF3, ILK, ILKAP,
IMMP1L, IMMP2L, IMMT, IMP3, IMPA1, IMPACT, IMPDH2, INCA1, INF2, ING1, ING2, ING5, INHA, INHBA, INHBA-AS1, INHBC, INHBE, INKA1, INMT, INMT-MINDY4, INPP1, INPP4B, INPP5A, INPP5B, INPP5D,
INPPL1, INSIG1, INSIG1-DT, INSM2, INSR, INSRR, INSYN2A, INSYN2B, INTS1, INTS10, INTS12, INTS13, INTS14, INTS15, INTS4, INTS6, INTS6-AS1, INTS6L, INTS6L-AS1, INTS8, INTS9, INTU, IP6K3, IPO13, IPO5,
IPO9, IPO9-AS1, IPPK, IQCE, IQCH, IQCH-AS1, IQCN, IQGAP1, IQGAP2, IQGAP2-AS1, IQGAP3, IQSEC1, IQSEC2, IQSEC3, IQSEC3P3, IRAG1, IRAG1-AS1, IRAG2, IRAK1, IRAK3, IRF2, IRF2BP2, IRF2BPL, IRF7, IRGQ,
IRS1, ISCA1, ISCA2, ISCU, ISG20, ISL1, ISL1-DT, ISM1, IST1, ITFG1, ITFG2, ITFG2-AS1, ITGA11, ITGA3, ITGA5, ITGA7, ITGA9, ITGAE, ITGB1, ITGB3, ITGB3BP, ITGB4, ITGB5, ITGB7, ITGB8,
ITGB8-AS1, ITIH4, ITPKA, ITPKB, ITPRID2, ITPRIP, ITPRIPL2, ITSN1, ITSN2, IVNS1ABP, IZUMO4, JADE2, JAG1, JAK1, JAK2, JAKMIP1, JAKMIP1-DT, JAKMIP2, JAM3, JAML, JAZF1, JMJD1C, JMJD4, JMY, JPH1,
JPX, JRK, JSRP1, JUNB, JUND, KALRN, KANK1, KANK2, KANK3, KANSL1, KANSL1-AS1, KANSL1L, KASH5, KAT2A, KAT2B, KAT6A, KAT7, KATNB1, KATNIP, KAZALD1, KAZN, KBTBD2, KBTBD3, KBTBD4, KBTBD6-DT,
KC6, KCNA1, KCNAB2, KCNC4, KCNC4-DT, KCND1, KCNE4, KCNE5, KCNF1, KCNH2, KCNH3, KCNIP1, KCNIP3, KCNJ1, KCNJ2, KCNJ2-AS1, KCNJ5, KCNJ6, KCNK4-CATSPERZ, KCNK6, KCNK7, KCNMA1, KCNMB1, KCNN2, KCNN3,
KCNQ2, KCNS3, KCNT2, KCP, KCTD1, KCTD10, KCTD12, KCTD13, KCTD15, KCTD18, KCTD20, KCTD5, KCTD7, KCTD8, KDELR3, KDM2B, KDM3B, KDM4C, KDM5A, KDM6B, KDM7A, KDM7A-DT, KDM8, KDSR, KEAP1,
KEL, KGD4, KHDRBS3, KHK, KHSRP, KIAA0232, KIAA0408, KIAA0586, KIAA0825, KIAA1143P2, KIAA1191, KIAA1217, KIAA1586, KIAA1614, KIAA1671, KIAA1755, KIAA2012, KIAA2013, KIAA2013P1, KICS2, KIF1C, KIF20A, KIF21A, KIF21B, KIF26A,
KIF2A, KIF5C, KIFBP, KIFC3, KIRREL2, KIRREL3, KIRREL3-AS3, KIZ, KLC1, KLC2, KLC4, KLF10, KLF11, KLF13, KLF2, KLF2-DT, KLF3, KLF4, KLF5, KLF6, KLHDC2, KLHDC3, KLHDC4, KLHDC8A, KLHDC8B,
KLHL2, KLHL21, KLHL22, KLHL27, KLHL28, KLHL29, KLHL31, KLHL32, KLHL38, KLHL4, KLHL40, KLHL41, KLHL42, KLK2, KLRK1, KMT2A, KMT2C, KMT2D, KMT5B, KMT5C, KNL1, KNSTRN, KPNA6, KPNB1, KRABD2,
KREMEN2, KRI1, KRT10, KRT15, KRT18P12, KRT18P25, KRT7, KRT80, KRT8P21, KRT8P41, KRTAP1-3, KRTAP10-10, KRTAP12-5P, KRTAP4-3, KRTAP4-8, KRTAP4-9, KRTCAP2, KSR1, KXD1, KY, KYAT1, L34079.2, L3MBTL1, LACTB, LAD1,
LAMA2, LAMA3, LAMA4, LAMA5, LAMB1, LAMB3, LAMB4, LAMP2, LAMTOR5-AS1, LANCL1, LANCL2, LAPTM4B, LARGE1, LARGE2, LARP1, LARP1B, LARP4, LARP4B, LARP6, LARS2, LASP1, LATS1, LATS2, LAX1, LAYN,
LBH, LBHD1, LBX1, LBX2, LCDR, LCE1E, LCIIAR, LCN15, LCNL1, LCOR, LCORL, LDAH, LDB1, LDB2, LDB3, LDC1P, LDHA, LDHB, LDLR, LDLRAD3, LDLRAD4, LDLRAP1, LDOC1, LEF1, LEFTY3P,
LENG8, LEPR, LERFS, LETMD1, LFNG, LGALS3BP, LGALS8, LGALS8-AS1, LGI1, LGR6, LHFPL1, LHFPL6, LHFPL7, LHPP, LHX6, LHX8, LIAS, LIF-AS1, LIF-AS2, LIG1, LIG3, LIG4, LIMA1, LIMCH1, LIMD1,
LIMD2, LIME1, LIMK1, LIMK2, LIMS2, LIN52, LIN7A, LIN7B, LINC00028, LINC00184, LINC00269, LINC00283, LINC00311, LINC00327, LINC00339, LINC00452, LINC00463, LINC00466, LINC00472, LINC00473, LINC00602, LINC00607, LINC00615, LINC00619, LINC00629,
LINC00648, LINC00652, LINC00662, LINC00668, LINC00708, LINC00856, LINC00857, LINC00869, LINC00870, LINC00879, LINC00881, LINC00886, LINC00908, LINC00910, LINC00926, LINC00933, LINC00941, LINC00957, LINC00968, LINC00970, LINC01010, LINC01013, LINC01072, LINC01104, LINC01109,
LINC01128, LINC01204, LINC01215, LINC01260, LINC01270, LINC01271, LINC01275, LINC01278, LINC01322, LINC01336, LINC01348, LINC01353, LINC01363, LINC01409, LINC01426, LINC01455, LINC01483, LINC01484, LINC01495, LINC01497, LINC01503, LINC01514, LINC01547, LINC01553, LINC01562,
LINC01563, LINC01567, LINC01569, LINC01587, LINC01623, LINC01625, LINC01629, LINC01664, LINC01679, LINC01681, LINC01686, LINC01703, LINC01709, LINC01730, LINC01741, LINC01762, LINC01770, LINC01775, LINC01779, LINC01805, LINC01816, LINC01817, LINC01827, LINC01844, LINC01852,
LINC01870, LINC01877, LINC01886, LINC01902, LINC01905, LINC01915, LINC01926, LINC01931, LINC01944, LINC01950, LINC01960, LINC01962, LINC01963, LINC01972, LINC01973, LINC01989, LINC01990, LINC01993, LINC02010, LINC02018, LINC02028, LINC02029, LINC02043, LINC02052, LINC02066,
LINC02069, LINC02078, LINC02090, LINC02096, LINC02104, LINC02112, LINC02168, LINC02173, LINC02217, LINC02226, LINC02251, LINC02268, LINC02288, LINC02323, LINC02328, LINC02330, LINC02363, LINC02366, LINC02391, LINC02400, LINC02432, LINC02453, LINC02471, LINC02473, LINC02593,
LINC02594, LINC02613, LINC02614, LINC02615, LINC02626, LINC02709, LINC02723, LINC02731, LINC02742, LINC02759, LINC02774, LINC02777, LINC02831, LINC02843, LINC02846, LINC02863, LINC02870, LINC02872, LINC02898, LINC02901, LINC02909, LINC02953, LINC02955, LINC02958, LINC02971,
LINC02980, LINC02985, LINC02987, LINC03009, LINC03011, LINC03013, LINC03042, LINC03053, LINC03062, LINC03121, LINC03125, LINC03227, LINC03235, LINGO1-AS3, LIPA, LIPE, LIPG, LIPT2, LIPT2-AS1, LITAF, LITATS1, LL22NC01-81G9.3, LLGL2, LMCD1, LMF1-AS1,
LMNA, LMO2, LMO4, LMO7, LMOD1, LMOD3, LNC-LBCS, LNCATV, LNCMB2, LNCPOIR, LNPEP, LNPK, LNX2, LOC100128362, LOC100130268, LOC100130612, LOC100131496, LOC100271832, LOC100288763, LOC100288803, LOC100418888, LOC100419073, LOC100419318, LOC100419615, LOC100419700,
LOC100419977, LOC100420347, LOC100420845, LOC100420981, LOC100421116, LOC100421775, LOC100422225, LOC100422399, LOC100505774, LOC100505985, LOC100506235, LOC100507250, LOC100533631, LOC100996660, LOC101927259, LOC101927269, LOC101927495, LOC101927608, LOC101927661, LOC101927702, LOC101927793, LOC101928008, LOC101928188, LOC101928516, LOC101928525,
LOC101928796, LOC101928855, LOC101928952, LOC101929130, LOC101929227, LOC101929268, LOC101929269, LOC101929408, LOC101929494, LOC101929538, LOC101929566, LOC101929609, LOC102467226, LOC102546299, LOC102723324, LOC102723566, LOC102723834, LOC102724087, LOC102724323, LOC102724624, LOC105369167, LOC105369187, LOC105369329, LOC105370024, LOC105370047,
LOC105370600, LOC105370670, LOC105370777, LOC105370792, LOC105370941, LOC105370947, LOC105371574, LOC105372165, LOC105372253, LOC105372480, LOC105372558, LOC105372725, LOC105372988, LOC105373418, LOC105374971, LOC105375976, LOC105376060, LOC105376588, LOC105376892, LOC105377438, LOC105377858, LOC105379327, LOC107984948, LOC107985532, LOC107985792,
LOC107985876, LOC107986453, LOC112268198, LOC115308161, LOC124900193, LOC124900198, LOC124900207, LOC124900256, LOC124900275, LOC124900441, LOC124900533, LOC124900561, LOC124900638, LOC124900792, LOC124901582, LOC124901826, LOC124901990, LOC124902096, LOC124902629, LOC124902828, LOC124902847, LOC124903418, LOC124903931, LOC124904048, LOC124904072,
LOC124904154, LOC124904478, LOC124904535, LOC124904546, LOC124904613, LOC124904642, LOC124904686, LOC124904721, LOC124904882, LOC124904890, LOC124905013, LOC124905176, LOC124905258, LOC124906209, LOC124906551, LOC124906892, LOC124909376, LOC124909425, LOC127814295, LOC388282, LOC645482, LOC646012, LOC730668, LOC93429, LOH12CR2,
LONP1, LONP2, LOX, LOXL1, LOXL1-AS1, LOXL2, LOXL2-AS1, LPAR1, LPCAT3, LPCAT4, LPIN1, LPIN2, LPP, LRATD1, LRBA, LRCH1, LRCH3, LRCH4, LRFN4, LRIG1, LRMDA, LRP1, LRP10, LRP11-AS1, LRP12,
LRP1B, LRP3, LRP8, LRPPRC, LRR1, LRRC1, LRRC10B, LRRC14B, LRRC17, LRRC19, LRRC20, LRRC28, LRRC34, LRRC37A17P, LRRC37A3, LRRC37A5P, LRRC37A6P, LRRC40, LRRC43, LRRC47, LRRC4C, LRRC71, LRRC74B, LRRC78P, LRRC8B,
LRRC8C, LRRC8D, LRRC9, LRRIQ3, LRRK1, LRRK2, LRRN3, LRRN4CL, LRRTM1, LRRTM2, LRTM1, LRTM2, LSAMP, LSG1, LSM2, LSM3, LSM5, LSM7, LSP1, LSS, LTA4H, LTB4R, LTBP1, LTBP4, LTBR,
LTF, LTN1, LTO1, LUCAT1, LURAP1L, LURAP1L-AS1, LUZP1, LY6E, LY6S-AS1, LYN, LYPD1, LYPD6, LYPLAL1, LYRM1, LYRM4, LYRM9, LYSET, LYSMD4, LYST, LYZL6, LZIC, LZTFL1, LZTR1, LZTS1, LZTS2,
M1AP, MACF1, MACROD1, MACROD2-IT1, MAD1L1, MAD2L1, MAD2L2, MADCAM1, MADD, MADD-AS1, MAEA, MAF1, MAFA, MAFB, MAFF, MAFK, MAGED1, MAGEH1, MAGI1, MAGI2, MAGI2-AS3, MAL, MALAT1, MALRD1-AS1, MALT1,
MAMDC2-AS1, MAML1, MAML2, MAML3, MAN1A2, MAN1C1, MAN2A1, MAN2A2, MAN2B2, MAN2C1, MANBAL, MANEA-DT, MANEAL, MANEALP1, MAP1A, MAP1B, MAP1LC3B, MAP1LC3C, MAP2, MAP2K1, MAP2K3, MAP2K4, MAP2K6, MAP3K11, MAP3K12,
MAP3K13, MAP3K14, MAP3K2, MAP3K2-DT, MAP3K20, MAP3K4, MAP3K6, MAP3K7CL, MAP4, MAP4K3, MAP4K3-DT, MAP6D1, MAP7, MAP7D1, MAP7D3, MAP9, MAPK10, MAPK14, MAPK15, MAPK1IP1L, MAPK6, MAPK6-DT, MAPK8IP1, MAPK8IP2, MAPK8IP3,
MAPKAPK3, MAPRE2, MARCHF2, MARCHF4, MARCHF5, MARCHF6, MARCHF6-DT, MARCHF7, MARCHF8, MARCKSL1, MARK2, MARK3, MARK4, MARS1, MARVELD1, MARVELD3, MAS1, MASP1, MAST1, MAST2, MAST3, MAST4, MAT2B, MATCAP1, MATCAP2,
MATN1-AS1, MATN2, MAX, MAZ, MB, MBD1, MBD3, MBL1P, MBLAC2, MBNL1, MBNL1-AS1, MBNL2, MBNL3, MBP, MBTPS1, MBTPS2, MC4R, MCAT, MCC, MCCC1, MCCC2, MCF2L, MCF2L2, MCF2L2P1, MCHR1,
MCL1, MCM10, MCM3, MCM3AP, MCM3AP-AS1, MCM4, MCM8-AS1, MCM9, MCMBP, MCPH1, MCPH1-DT, MCRIP2, MCTS1, MCU, MDC1, MDFIC, MDGA1, MDH1B, MDM2, MDP1, MDS2, ME1, ME3, MEA1, MEAK7,
MECP2, MECR, MED13, MED14, MED15, MED16, MED18, MED21, MED23, MED24, MED26, MED30, MED4, MED9, MEF2A, MEF2C, MEF2C-AS1, MEF2D, MEFV, MEGF10, MEGF8, MEIOC, MEIS1, MEIS1-AS2, MEIS2,
MELTF, MEMO1, MEMO1P4, MESD, MET, METAP2, Metazoa_SRP, METRN, METRNL, METTL15, METTL16, METTL24, METTL26, METTL5, METTL8, METTL9, MEX3D, MFAP2, MFAP3, MFAP4, MFF-DT, MFGE8, MFN1, MFNG, MFSD11,
MFSD12, MFSD2A, MGAM, MGAT1, MGAT2, MGAT4B, MGAT5B, MGC16275, MGLL, MGP, MGRN1, MIA2, MIAT, MIB1, MICA, MICAL1, MICAL2, MICALL1, MICB, MICOS10, MICOS13, MID1, MIDEAS, MIDEAS-AS1, MIDN,
MIEF1, MIGA1, MIMS2, MINCR, MINDY1, MINDY2, MINDY2-DT, MINPP1, MIPEP, MIPEPP3, MIR1-1HG, MIR100HG, MIR103A2, MIR124-2HG, MIR1249, MIR1260A, MIR1284, MIR1286, MIR129-1, MIR1295A, MIR130A, MIR130AHG, MIR1538, MIR154, MIR1587,
MIR191, MIR199A1, MIR199A2, MIR199B, MIR210, MIR210HG, MIR2113HG, MIR218-1, MIR22HG, MIR23A, MIR25, MIR27A, MIR30A, MIR3120, MIR3130-2, MIR3151, MIR3154, MIR3161, MIR3165, MIR3188, MIR3189, MIR3190, MIR3193, MIR3195, MIR3199-2,
MIR31HG, MIR331, MIR3621, MIR365BHG, MIR3681HG, MIR378B, MIR378D2HG, MIR3929, MIR3936, MIR425, MIR4289, MIR4300HG, MIR4307HG, MIR4423, MIR4429, MIR4435-2HG, MIR4457, MIR4458HG, MIR4466, MIR4470, MIR4487, MIR4488, MIR4492, MIR4500HG, MIR4506,
MIR4514, MIR4519, MIR4521, MIR4526, MIR4531, MIR4536-1, MIR4639, MIR4646, MIR4663, MIR4669, MIR4672, MIR4674, MIR4675, MIR4681, MIR4692, MIR4696, MIR4708, MIR4710, MIR4715, MIR4730, MIR4733, MIR4736, MIR4737, MIR4757, MIR4765,
MIR4767, MIR4787, MIR4795, MIR5008, MIR5087, MIR5089, MIR5091, MIR532, MIR548AL, MIR548H3, MIR5695, MIR5696, MIR575, MIR583HG, MIR589, MIR600HG, MIR6068, MIR6124, MIR618, MIR623, MIR641, MIR647, MIR648, MIR6507, MIR6720,
MIR6753, MIR6892, MIR7155, MIR762HG, MIR765, MIR7843, MIR7852, MIR7854, MIR7976, MIR8056, MIR8058, MIR9-3HG, MIR942, MIR96, MIR99AHG, MIS18BP1, MISFA, MITD1, MIX23, MKKS, MKLN1, MKNK1, MKRN1, MKRN2, MKS1,
MLEC, MLF1, MLF1-DT, MLF2, MLH3, MLKL, MLLT10, MLLT3, MLLT6, MLPH, MLST8, MLXIPL, MLYCD, MMAB, MMACHC, MMADHC, MMADHC-DT, MMD2, MMP11, MMP14, MMP16, MMP2, MMP23B, MMS19, MNAT1,
MNX1, MOB1B, MOB3A, MOB3C, MOB4, MOCS2, MOCS2-DT, MOGS, MOK, MON2, MORC2, MORC4, MORF4L1, MORN1, MORN2, MORN3, MORN5, MOSMO, MOSPD1, MOV10L1, MPC2, MPDU1, MPDU1-AS1, MPDZ, MPG,
MPHOSPH8, MPO, MPP1, MPP2, MPP3, MPPE1, MPPED2, MPRIP, MRAP, MRC2, MREGP1, MRFAP1L1, MRGPRF, MRM2, MRNIP, MRNIP-DT, MROH1, MRPL1, MRPL19, MRPL21, MRPL28, MRPL30, MRPL33, MRPL34, MRPL37,
MRPL38, MRPL40, MRPL41, MRPL44, MRPL46, MRPL49, MRPL50, MRPL51, MRPL53, MRPL54, MRPL58, MRPL9, MRPS11, MRPS14, MRPS17, MRPS22, MRPS27, MRPS30, MRPS31, MRPS31P5, MRPS9-AS1, MRPS9-AS2, MRRF, MSANTD1, MSANTD2,
MSANTD2-AS1, MSANTD3, MSC, MSC-AS1, MSH3, MSI2, MSL1, MSL2, MSLNL, MSR1, MSX1, MT3, MTA1, MTA2, MTA3, MTAP, MTATP6P13, MTBP, MTCH1, MTCL1, MTCL2, MTCO1P47, MTCO3P21, MTCP1, MTERF2,
MTERF4, MTF1, MTF2, MTHFD1L, MTHFD2, MTHFD2L, MTHFR, MTHFS, MTIF2, MTIF3, MTMR2, MTMR3, MTMR4, MTMR9LP, MTND1P36, MTND4P1, MTND6P29, MTRES1, MTREX, MTRFR, MTRR, MTSS1, MTTP, MTURN, MTUS1,
MUSK, MUSTN1, MVB12A, MVB12B, MVK, MVP, MXD1, MXD3, MXD4, MXI1, MXRA7, MYADM, MYBBP1A, MYBPC2, MYCBP, MYCBPAP, MYCL, MYCL-AS1, MYD88, MYEOV, MYG1, MYH10, MYH9, MYH9-DT, MYL11,
MYL5, MYL6, MYL6B-AS1, MYLIP, MYLK, MYLK2, MYLK3, MYMX, MYNN, MYO10, MYO15A, MYO16, MYO18A, MYO19, MYO1B, MYO1B-AS1, MYO1D, MYO1E, MYO3B-AS1, MYO5A, MYO5B, MYO5C, MYO7A, MYO7B, MYOM1,
MYRFL, MZF1, MZT2B, N4BP2, NAA20, NAA25, NAA38, NAA40, NAA60, NAA80, NAALADL2, NAB1, NAB2, NABP1, NACC2, NADK2, NAE1, NAGK, NAGLU, NALCN, NANOGP3, NANOS1, NAP1L1, NAP1L4, NAPEPLD,
NAPRT, NARF, NARF-AS2, NARS1, NARS2, NASP, NAT10, NAT9, NAV2, NAV2-AS3, NBEA, NBEAL1, NBEAL2, NBEAP2, NBN, NBPF12, NBPF15, NBPF9, NBR2, NCALD, NCAM1, NCAM2, NCAPD2, NCAPD3, NCAPG,
NCBP1, NCBP3, NCDN, NCEH1, NCF1, NCKAP1, NCKAP5, NCKAP5L, NCLN, NCOA1, NCOA4, NCOA7, NCOR2, NCS1, NCSTN, NDC1, NDRG1, NDRG2, NDST1, NDST3, NDUFA11, NDUFA5, NDUFA6, NDUFA6-DT, NDUFA8,
NDUFA9, NDUFAB1, NDUFAF1, NDUFAF3, NDUFAF4, NDUFAF5, NDUFAF6, NDUFB7, NDUFC1, NDUFC2, NDUFC2-KCTD14, NDUFS1, NDUFS3, NDUFS4, NDUFS5P1, NDUFS7, NDUFV2, NDUFV3, NEAT1, NEB, NECAB3, NECAP1, NECTIN1, NECTIN1-AS1, NECTIN3,
NEDD4L, NEGR1, NEIL2, NEK2, NEK2-DT, NEK6, NELFA, NELFB, NELFCD, NEMP1, NETO2, NEU1, NEURL1, NEURL1B, NEURL2, NEUROD1, NEUROD2, NEUROG2-AS1, NEXN, NF1, NFAT5, NFATC1, NFATC2, NFATC3, NFATC4,
NFE2, NFE2L1, NFE2L2, NFIA, NFIA-AS1, NFIA-AS2, NFIB, NFIC, NFIL3, NFIX, NFKB1, NFKB2, NFKBIA, NFKBIE, NFKBIL1, NFKBIZ, NFX1, NFXL1, NFYC, NGEF, NHERF1, NHLH1, NHLRC1, NHLRC3, NHS,
NHSL1, NIBAN2, NIBAN3, NID2, NIF3L1, NINJ1, NINJ2-AS1, NIP7, NIPA2, NIPAL1, NIPAL4, NIPSNAP2, NIPSNAP3A, NIT1, NIT2, NKAIN1, NKAIN4, NKAPD1, NKX2-5, NLGN1, NLGN2, NLGN3, NLN, NLRC4, NLRC5,
NLRP1, NLRX1, NMBR, NMD3, NME1, NME1-NME2, NME4, NME9, NMNAT1, NMNAT2, NMNAT3, NMT1, NNMT, NNT, NOA1, NOC2L, NOC3L, NOCT, NOD1, NOG, NOL12, NOL3, NOL4L, NOL7, NOL8,
NOL9, NOM1, NOMO1, NONO, NOP14, NOP16, NOSTRIN, NOTO, NOTUM, NOX4, NOXO1, NPC2, NPDC1, NPEPPS, NPHP1, NPHP3, NPHP3-ACAD11, NPHP3-AS1, NPL, NPLOC4, NPM1P23, NPM2, NPNT, NPPA, NPPB,
NPPC, NPTN, NPTX1, NQO1, NQO1-DT, NR1H3, NR2C1, NR2F1, NR2F1-AS1, NR2F2-AS1, NR2F6, NR3C1, NR4A1, NR4A2, NR4A3, NRBP1, NRCAM, NREP, NRG1, NRG2, NRGN, NRIP2, NRL, NRM, NRN1L,
NRP1, NRP2, NRROS, NRSN2, NRXN1, NRXN2, NSD3, NSFL1C, NSG2, NSL1, NSMAF, NSMCE4A, NSUN3, NSUN4, NSUN5, NSUN6, NT5C2, NT5DC2, NT5DC3, NT5E, NTAN1, NTAQ1, NTF3, NTHL1, NTM,
NTMT1, NTNG1, NTRK1, NTRK2, NTS, NTSR1, NUAK1, NUB1, NUBP1, NUBPL, NUDCD2, NUDCD3, NUDT1, NUDT10, NUDT15, NUDT17, NUDT18, NUDT19, NUDT19P4, NUDT4, NUDT5, NUDT6, NUDT8, NUDT9, NUF2,
NUFIP2, NUMA1, NUMA1-AS1, NUMBL, NUP107, NUP205, NUP214, NUP37, NUP42, NUP50, NUP54, NUP85, NUP93, NUTF2, NUTM2A-AS1, NXN, NXPE3, NXT1, NYAP1, OAZ1, OAZ2, OAZ3, OBSCN, OBSCN-AS1, OBSL1,
OCIAD2, ODAD2, ODC1, ODF2L, ODR4, OGDH, OGFOD2, OGFRL1, OGG1, OGT, OLFM3, OLFML3, OLMALINC, OMA1, OPHN1, OPLAH, OPRK1, OPTC, OPTN, OR10J9P, OR10K1, OR11K2P, OR13E1P, OR2L6P, OR2T1,
OR4D10, OR4F15, OR4F6, OR51B8P, OR52B2, OR52B4, OR52V1P, OR5M11, OR9A2, ORAI1, ORC6, ORMDL3, OS9, OSBP2, OSBPL10, OSBPL10-AS1, OSBPL3, OSBPL5, OSBPL6, OSBPL7, OSCP1, OSER1, OSGEPL1, OSMR, OSR1,
OSR2, OST4, OTOF, OTP, OTUD4, OTUD7A, OTUD7B, OTULIN, OTULIN-DT, OTULINL, OVOL3, OVOS2P, P2RX1, P2RX3, P2RX4, P2RX6, P2RX7, P2RY14, P2RY6, P3H2-AS1, P3H3, P3H4, P4HA1, P4HA2, P4HB,
P4HTM, PABIR2, PACRGL, PACS1, PACS2, PACSIN3, PADI2, PAFAH1B1, PAH, PAICS, PAIP1, PAIP2, PAK3, PALB2, PALLD, PALM2, PALM2AKAP2, PALMD, PALS1, PALS2, PAM, PANDAR, PANK2, PANO1, PANX3,
PAPSS2, PARAIL, PARD3, PARL, PARM1-AS1, PARN, PARP1, PARP10, PARP11-AS1, PARP12, PARP15, PARP16, PARP2, PARP3, PARP4, PARP8, PARPBP, PARVA, PARVB, PASK, PATZ1, PAWR, PAWRP1, PAX5, PAX6,
PAXBP1, PBK, PBLD, PBRM1, PBX1, PBX2, PBX3, PBXIP1, PC, PCBD1, PCBD2, PCBP1, PCBP1-AS1, PCBP2, PCBP3, PCBP4, PCCA, PCCB, PCDH7, PCDH9, PCDHGC3, PCED1B, PCED1B-AS1, PCGF1, PCGF2,
PCGF3-AS2, PCID2, PCIF1, PCLAF, PCMTD1, PCNX2, PCNX4, PCNX4-DT, PCOLCE, PCOTH, PCSK1, PCSK7, PCSK9, PCTP, PCYOX1, PCYT1A, PDCD1, PDCD10, PDCD2, PDCD4, PDCD5, PDCD6IP, PDCD6IPP2, PDCL3, PDE11A,
PDE1A, PDE1C, PDE2A, PDE2A-AS1, PDE3A, PDE4A, PDE4C, PDE4D, PDE5A, PDE6D, PDE6G, PDE7A, PDE7B, PDE7B-AS1, PDE8A, PDE9A, PDGFB, PDGFC, PDGFRA, PDGFRB, PDHX, PDIA4, PDIA5, PDK2, PDLIM1,
PDLIM2, PDLIM3, PDLIM4, PDLIM7, PDP1, PDP2, PDS5B, PDXK, PDXP, PDXP-DT, PDZD2, PDZD7, PDZRN3, PEAK3, PEBP1, PEBP4, PEBP4-AS1, PECAM1, PECR, PEDS1, PEDS1-UBE2V1, PEF1, PEG10, PELO-AS1, PEMT,
PEPD, PER1, PES1, PEX12, PEX13, PEX26, PEX3, PEX5, PFDN2, PFDN4, PFKFB2, PFKFB3, PFKFB4, PFKM, PFN2, PGA5, PGAP1, PGAP2, PGAP6, PGBD1, PGBD5, PGD, PGLS-DT, PGM1, PGM2,
PGM2L1, PGM3, PGM5P2, PGPEP1, PGS1, PHACTR1, PHACTR2, PHACTR4, PHAF1, PHB1, PHC2, PHF1, PHF12, PHF19, PHF20, PHF21A, PHF23, PHIP, PHKA1, PHKA2, PHKB, PHKG1, PHLDA1, PHLDA3, PHLDB1,
PHLDB2, PHLPP1, PHLPP2, PHTF2, PHYH, PHYHD1, PHYHIP, PHYKPL, PI4KA, PIANP, PIAS3, PIAS4, PIBF1, PICALM, PICART1, PID1, PIDD1, PIERCE2, PIEZO1, PIEZO2, PIGB, PIGF, PIGG, PIGP, PIGS,
PIGW, PIGX, PIH1D2, PIK3C2A, PIK3C2B, PIK3R1, PIK3R2, PIK3R3, PIKFYVE, PILRB, PIM3, PIMREG, PIP4K2A, PIP4P1, PIP4P2, PIP5K1B, PIPOX, PISD, PITPNB, PITPNC1, PITX1-AS1, PITX2, PIWIL4, PJA1, PJA2,
PKD1, PKD1L2, PKD2, PKD2L1, PKDCC, PKHD1, PKIA, PKM, PKMP3, PKP1, PKP3, PKP4, PLA1A, PLA2G12B, PLA2G4C, PLA2G6, PLA2R1, PLAA, PLAC1, PLAC8, PLAC9, PLAG1, PLAGL1, PLB1, PLBD1-AS2,
PLBD2, PLCB2, PLCB4, PLCD3, PLCD4, PLCE1, PLCG1, PLCH1, PLCH2, PLCL1, PLCL2, PLCXD2, PLD1, PLD2, PLD3, PLEC, PLEK2, PLEKHA4, PLEKHA6, PLEKHA8, PLEKHB1, PLEKHD1, PLEKHF2, PLEKHG2, PLEKHG3,
PLEKHG4, PLEKHG4B, PLEKHG5, PLEKHH1, PLEKHM1, PLEKHM1P1, PLEKHM3, PLEKHO1, PLGRKT, PLIN4, PLIN5, PLK1, PLK2, PLK3, PLK4, PLOD1, PLOD2, PLOD3, PLP2, PLPP3, PLPP5, PLPP6, PLPP7, PLPPR1, PLPPR2,
PLRG1, PLS3, PLSCR1, PLSCR4, PLXDC1, PLXNA2, PLXNB1, PLXNC1, PLXND1, PMAIP1, PMFBP1, PML, PMP22, PNISR, PNKD, PNO1, PNPLA2, PNPLA3, PNPLA6, PNPLA7, PNPLA8, PNRC1, PNRC1-DT, PODNL1, PODXL,
PODXL2, POGLUT3, POLA2, POLD1, POLD2, POLD3, POLD4, POLDIP3, POLE2, POLE4P1, POLG, POLG-DT, POLK, POLM, POLQ, POLR1A, POLR1B, POLR1C, POLR2B, POLR2DP2, POLR2F-AS1, POLR2L, POLR2M, POLR3B, POLR3E,
POLR3G, POM121C, POMGNT1, POMGNT2, POMT1, POMT2, POMZP3, PON2, POP4, POPDC1, POPDC1-AS1, POPDC2, POPDC3, POR, POT1, POU2AF1, POU2AF2, POU2F1, POU2F2, POU4F1, POU6F1, PPA1, PPA2, PPARD, PPARGC1A,
PPAT, PPEF1, PPFIA1, PPFIBP1, PPFIBP2, PPHLN1, PPIA, PPIAP10, PPIAP68, PPIAP86, PPIAP93, PPIC, PPID, PPIE, PPIL3, PPIL4, PPIP5K2, PPL, PPM1A, PPM1F, PPM1K, PPM1K-DT, PPM1L, PPP1CA, PPP1CC
